# LINC00355 (long independently transcribed non-coding RNA 355)

Organism: Homo sapiens
Source: LncTarD

Positively regulated targets (3):
- CCNE1 (cyclin E1): Lung adenocarcinoma, ceRNA(miR-195), cell proliferation(+); PMID 31689506
- LYAR (Ly1 antibody reactive): Lung squamous cell carcinoma, ceRNA(miR-466), cell proliferation(+);cell migration(+);cell invasion(+);apoptosis process(-); PMID 33111744
- ABCB1 (ATP binding cassette subfamily B member 1): Urinary bladder cancer, ceRNA(miR-34b-5p), cell proliferation(+);cell invasion(+);chemoresistance(+); PMID 33720323
